Organism: Homo sapiens
Source: ChEA3 tissue library, circulatory
Content: genes co-expressed with the factor in samples of this tissue

Co-expressed genes (300):
C1S, IL6ST, GABRE, ADD3, IFT80, STXBP5, IL1R1, CCDC80, CPD, C1R, DDR2, HS2ST1, SPIN3, TRANK1, CLCA2, RAB30, ARNT, PDGFRA, OLFML3, LPAR1, FRMPD4, CFB, SERAC1, PTGFR, C1RL,
GAS1, TTC3, PRRX1, MDFIC, SEC31A, FSTL1, BICC1, C3, EBF3, COL5A2, ANKIB1, LAMC1, PTGFRN, PCYOX1, SMIM14, STEAP2, MAN1A1, CDK14, RBFOX2, STAT2, COL3A1, SOCS5, ZMYM4, TRIM2, ASAP3,
OSBPL8, FUT8, SEL1L, KLHL5, EVC, GOPC, PTPN13, ZCCHC24, LHFPL6, AKR1C3, COL6A3, DSTYK, BIVM, EFNB3, TMEM39A, BMPER, FKTN, SVEP1, ADAMTS3, LRRC17, FGF7, NT5DC1, YTHDF3, L3HYPDH, APPL2,
DTWD1, YAP1, PTGS1, EIF4G3, TRIQK, MID1, ANGPTL2, DPP4, AZI2, SNX18, NFE2, FKBP9, ABCA9, CFH, CLIP4, APPBP2, RNF170, TMEM263, BMI1, EEA1, ZHX1, LGR4, DPYD, CDH11, UTP14C,
MBNL2, GXYLT2, ZKSCAN8, CTB-16J4.1, PRRC1, ATP11C, PCDH18, CYBRD1, TMTC2, DPY19L3, ACO1, CEMIP, HEATR5A, FRS2, PRICKLE2, USO1, C14orf132, FZD7, DZIP1, PTPRQ, GPC6, TBX18, TNKS, FAM8A1, MCU,
HEG1, BIVM-ERCC5, CRMP1, AHR, RAD50, CREBL2, ADAM10, DYNC2H1, LCNL1, TMEM47, CTSO, SRGAP2C, NIPAL2, BTAF1, SLC16A2, LRP6, EFR3A, KCND2, FBN1, PRKG1, CALD1, STARD5, COG6, LIMA1, MCC,
DEPTOR, SH3YL1, MAML2, TBC1D23, LMAN1, FBLN1, NCOA3, CHM, MIA3, SMAD5, GNAQ, TRAM1, ZFHX4, CFAP97, GLS, MAN1A2, ZNF148, NFIX, IBTK, ROBO1, TRAK2, PAMR1, RP11-48O20.5, BBX, LINC02881,
NFYB, SAR1A, PXK, UGGT2, RUFY3, ZNF322, NR3C1, RALGPS2, ZNF25, ZMYND11, ARHGAP20, SNAI2, EDA2R, WDR19, HCFC2, TMED10, PBX1, CCDC6, ZBTB41, RP11-65B7.2, AP4E1, DOCK11, SERPINF1, CXCL12, SNX19,
DNAI3, GLIS3, RYK, RIC1, TEAD1, LCA5, ENOX1, ANKRD13A, VPS41, DNAH2, FAP, CCBE1, JRKL, SNX33, FHIP2A, XPOT, SLC25A46, DAB2, DENND2B, SEPTIN4, HEPH, ABCA1, PRKCI, GIGYF2, COL1A2,
B3GNT9, GCNT1, DCUN1D4, STS, USP40, ZSCAN29, UFL1, FAM114A1, TNS3, NUDT12, SYNC, SLC2A10, TBCEL, PTCD2, NEK1, THBS2, HMCN1, CTBS, TSHZ3, GFPT1, ASS1, ITSN1, ZHX2, ARHGAP21, YPEL4,
EHBP1, TCAF1, TMEM119, PDZRN3, MCHR1, PTGIS, CTD-2126E3.5, USP32, RAB10, ALDH1L2, MSX2, IFT70A, MMP2, CEP120, MAP3K7, DNAJC10, ADH5, HIF1A, EPS8, CCPG1, SLC1A7, SLC2A12, ANKRD13C, NID2, GPR176,
ACAD11, IMPACT, IL17RD, SHOX2, SCRN3, GLG1, TRPC1, SMARCA1, PYGO1, TTC8, BACE1, ULK2, SALL2, RAB11FIP2, PDGFRB, PROS1, RABGAP1, PODN, HLTF, PSD3, CTSK, PKDCC, RP11-259P15.4, GNA14, HK2P1

Transcription factor: BNC2 (basonuclin zinc finger protein 2)
